Organism: Xenopus tropicalis
Source: Gene Ontology annotations
Aspect: biological process
Evidence codes: IEA electronic annotation

Genes annotated directly: acts upstream of or within, IEA (4):
cd200r1, cd200r1.2, cd200r1.3, LOC116408942

Further genes annotated to more specific terms (6):
- cst7 (cystatin F)
- LOC105946696
- LOC108645831
- LOC116408571
- LOC116408943
- LOC116408944

GO term: regulation of neuroinflammatory response
Any process that modulates the frequency, rate or extent of neuroinflammatory response.
Identifier: GO:0150077
Parent terms: is a regulation of inflammatory response
Regulates: regulates neuroinflammatory response
Child terms with annotated genes: negative regulation of neuroinflammatory response (6); regulation of microglial cell activation (1)
